ZNF799 (zinc finger protein 799)
Homo sapiens, ChEA3 tissue library, fibroblast

Content: genes co-expressed with the factor in samples of this tissue

Co-expressed genes (300):
FLJ42102, RP11-455G16.1, TMPRSS4, RP11-568K15.1, SLC27A5, IHO1, AC005176.2, NSUN3, NSMCE1, CDH7, PCF11, RP4-701O16.5, AP006285.1, AP006285.2, FITM2, ABCG5, RP11-864N7.2, LTB4R2, RP11-691N7.6, LRRC37A5P, NDUFA7, METTL2B, PPP1R14D, SLC35D1, PDCD6IPP2,
TEX11, MTND4P30, EI24, RP11-169L17.3, ATP1A4, TMEM213, ITK, TSEN2, ALDH16A1, SAG, SMIM31, MTERF4, ATF7IP2, SULT2A1, FNBP1P1, SLC13A4, LY9, TLCD3B, TMEM51, RP11-507M3.1, RHOG, DYDC1, AL354828.2, TM9SF1, ZNF567,
FBXL18, AC090018.1, CYP4F8, NISCH, CIBAR1P2, RP11-157G21.2, ELOVL5, FBXO40, QPCTL, RP11-198M15.1, ADAM1B, TBX6, ZNF430, HTN1, ZNF443, PRDM7, DGKA, SPDYE9, CATSPERG, RPL30P14, SEC14L6, RP11-454P7.1, TMC4, HNRNPA3P5, CTRC,
SPDYE10, ZNF99, ZNF432, ZNF114, PMPCA, DBR1, ADH4, KLB, ZNF791, MYLK3, MCM8, RCSD1, FSD1L, RP11-1016B18.1, ZNF519, ZNF383, FFAR4, LINC02210, RP11-666F17.2, TMEM236, CALR4P, LAT, PIGR, GPR155, RP11-358L22.2,
AGMAT, CXorf38, SPDYE11, TRIM56, SIM2, ELF3, ADAM20P2, CHST12, TRIM73, RPL34P31, NUDT17, CH17-53B9.2, RP11-497H16.7, HECW1, JAKMIP3, CTD-2651B20.5, RP11-390M11.1, RPL30P15, SCARF1, FBXO16, NCMAP, GNRHR2, RP11-730A19.5, SIRPB2, RNF212,
ASPA, CFAP221, PCSK2, DNAH3, AC009302.2, TPTE2P1, TMT1A, XDH, PPATP1, RPL31P12, CCZ1, CMB9-22P13.1, MLXIPL, RP11-90H3.1, ELMOD1, MRPS17, RP11-331G2.6, RP11-341N2.5, AF111168.1, NELFA, SPATA6L, SLC19A4P, BBIP1, CYP3A43, ZNF253,
TFAP4, INSL4, SLC35E2A, NANOGNBP1, CTD-3088G3.8, RYR3, DFFB, ITGB1BP1, CTD-3105H18.14, TMEM40, BCLAF3, HSCB, RP11-111M22.2, TLR5, MAU2, RAD51C, TPSB2, AC026248.1, ZNF595, CTB-96E2.2, CA14, HMGN2P46, RPS4XP5, MED17, FASTKD5,
SEPTIN7P2, SCN1A, LAMP3, RP11-680E19.1, IKZF3, TMEM156, VN1R1, ZDHHC4, LILRB1, CSMD3, GDPD1, CLCN2, CYP4F11, RPL10P5, IGHVII-28-2, AKR1D1, TMC2, RPL6P27, EPB41L4A, RNFT2, KIN, ARID4A, HRG, SYCE1L, FKBP4P2,
WHAMMP3, C12orf76, SLC60A1, ARAP2, FOXF1, SULT1C4, SETP20, RO60, FAM86EP, C1orf210, APOA2, ATP6AP1L, ILDR1, TSLIG3C, ZNF257, ANKLE2, PCDHB1, RP11-702H23.2, ZNF738, ECHDC2, ZNF790, RFFL, GALR1, PCDHA4, TTF1,
CTD-3233P19.8, PDE6A, CORIN, CCDC162P, MAP1LC3C, ENY2, ANKS3, ZNF714, TCEA2, MIMS1, ZNRF1, MOCS3, HYKK, SOCS7, CIAO3, SGSM1, RGS17, DYNAP, OR7D2, RBM23, MFAP1, SLC36A3, AL023806.1, CYP8B1, FCAR,
ZNF124, CD84, RP11-93M12.1, STAP2, VWA5B1, CCT6A2P, CAPS2, ZNF506, ZNF44, NLRP12, CWC25, INAVA, SDS, RP11-124L9.2, PCDHA9, FLT3LG, RPS6KA5, FAM221A, POTEC, TPRXL, RPH3A, GABPB2, ZNF566, RDH13, ADAM32,
CTC-428G20.1, TEX21P, EMC3-AS1, AK9, ZNF442, ZNF793, SYTL3, HYCC2, RBM43, MGAT4C, ZNF766, ZNF713, SIGLEC10, UBE2V2, HSP90AB2P, GBP6, UNC13C, SOX7, RPS23P7, NLRC3, OR7E94P, SLC15A1, B3GNT6, SLC2A5, RP11-307A17.2
